Organism: Homo sapiens
Source: miEAA, GO Annotations indirect mature

microRNAs (71):
hsa-miR-1199-5p, hsa-miR-1203, hsa-miR-1224-5p, hsa-miR-1255a, hsa-miR-1255b-5p, hsa-miR-125a-3p, hsa-miR-1267, hsa-miR-129-5p, hsa-miR-1293, hsa-miR-155-5p, hsa-miR-186-5p, hsa-miR-188-5p, hsa-miR-18a-3p, hsa-miR-1913, hsa-miR-1914-5p, hsa-miR-192-5p, hsa-miR-215-5p, hsa-miR-3187-3p, hsa-miR-323a-5p, hsa-miR-324-3p, hsa-miR-34a-5p, hsa-miR-363-5p, hsa-miR-3663-5p, hsa-miR-367-5p, hsa-miR-3672,
hsa-miR-378a-5p, hsa-miR-3926, hsa-miR-4423-5p, hsa-miR-4435, hsa-miR-4436b-3p, hsa-miR-4483, hsa-miR-452-3p, hsa-miR-4524a-3p, hsa-miR-4632-5p, hsa-miR-4701-5p, hsa-miR-4707-3p, hsa-miR-4755-3p, hsa-miR-4797-5p, hsa-miR-495-3p, hsa-miR-5007-5p, hsa-miR-548s, hsa-miR-5688, hsa-miR-588, hsa-miR-593-3p, hsa-miR-6131, hsa-miR-6134, hsa-miR-615-3p, hsa-miR-6501-5p, hsa-miR-6735-5p, hsa-miR-6745,
hsa-miR-6748-5p, hsa-miR-6751-3p, hsa-miR-6756-5p, hsa-miR-6762-5p, hsa-miR-6766-5p, hsa-miR-6769a-5p, hsa-miR-6769b-5p, hsa-miR-6790-3p, hsa-miR-6800-5p, hsa-miR-6807-5p, hsa-miR-6821-3p, hsa-miR-6843-3p, hsa-miR-6845-5p, hsa-miR-6848-3p, hsa-miR-6864-3p, hsa-miR-6879-5p, hsa-miR-744-3p, hsa-miR-7843-5p, hsa-miR-7854-3p, hsa-miR-8055, hsa-miR-93-3p

microRNA set: positive regulation of mitotic cytokinetic process (GO:1903438)
